Organism: Danio rerio
Source: Gene Ontology annotations
Aspect: biological process
Evidence codes: IEA electronic annotation; IMP mutant phenotype

Genes annotated directly (3):
- mastl (microtubule associated serine/threonine kinase-like): involved in, IMP PMID:38533088
- anapc4 (anaphase promoting complex subunit 4): involved in, IEA
- cenpe (centromere protein E): involved in, IEA

Further genes annotated to more specific terms (15):
anapc15, anapc5, anapc7, bub1, bub1ba, bub1bb, fbxo5, kntc1, ndc80, spdl1, tex14, ttk, znf207a, znf207b, zwilch

GO term: regulation of mitotic metaphase/anaphase transition
Any process that modulates the frequency, rate or extent of the cell cycle process in which a cell progresses from metaphase to anaphase during mitosis, triggered by the activation of the anaphase promoting complex by Cdc20/Sleepy homolog which results in the degradation of Securin.
Identifier: GO:0030071
Parent terms: is a regulation of mitotic cell cycle phase transition; is a regulation of metaphase/anaphase transition of cell cycle
Regulates: regulates metaphase/anaphase transition of mitotic cell cycle
Child terms with annotated genes: negative regulation of mitotic metaphase/anaphase transition (11); positive regulation of mitotic metaphase/anaphase transition (2); regulation of mitotic cell cycle spindle assembly checkpoint (2)
